Transcription factor: ZNF143 (zinc finger protein 143)
Species: Homo sapiens
Database: ChEA3 tissue library, pancreas
Content: genes co-expressed with the factor in samples of this tissue

Co-expressed genes (300):
ZNF845, AAGAB, MTM1, ZNF45, RP11-113D6.10, GTF2E1, SMU1, GTF2H1, ABRAXAS2, ATG5, EFL1, LZIC, ASB7, OBI1, GHITM, BLOC1S5, RSL24D1, TAF13, DCUN1D1, PDCL, RP2, MYNN, MFAP1, GTF2B, SNX2,
ATF1, NSUN3, RBM18, POLR2M, WAPL, TRIM23, DNAJC8, TTC4, CHUK, SNRNP48, DDX59, RLIG1, DYRK3, PPP1R8, SPOPL, SPAST, GTF2A1, TRIP4, CLPX, IDH3A, PLRG1, CCDC126, MIOS, DCLRE1A, ASNSD1,
ZNF184, DYNC1LI1, SIRT1, ATG4C, ZNF14, USP12, TBCEL, SAR1A, CDC40, CTR9, ZNF180, KBTBD8, LYSMD3, ZBTB6, UBE2W, RNF2, DDX50, SP4, ARMC8, SHQ1, THAP9, SPTY2D1, PUS3, C10orf88, FGFR1OP2,
ARL14EP, TMLHE, FAM114A2, ZNF267, CLP1, SNX16, TTC1, GPBP1L1, RNGTT, ZNF569, SNIP1, NUP58, MIS12, RMND5A, FBXO30, SMIM13, MSL2, NFYB, TBK1, BTBD10, GABPA, ATG4A, THAP12, EIF4E2, ZMAT2,
VTA1, ZNF420, ATE1, NARS2, ZUP1, CCDC121, RPS6KC1, NXT2, SLC25A32, ZNF146, TMX2P1, WDR47, QRSL1, TMEM183A, HUS1, IPMK, ZSCAN32, FYTTD1, DNAJB4, RPA2, PGGT1B, METTL4, ATP6V1C1, FPGT, UBA3,
IMPA1, RAP2A, CSTF2T, MAP2K4, LARP4, RAB8B, DPH3, CDV3, ZNF468, CARNMT1, SIRAL1, RNF14, TBC1D23, COP1, ARL6, MIMS1, CCT2, ARMC1, EIF3E, RRAS2, SHLD2, KLHL12, PARG, PCNP, ZFP69B,
APPL1, URI1, TASOR, VRK2, ZNF2, HELQ, GNL3, GIN1, PRPF18, COPS2, TSLIG3B, BBS7, RAPGEF6, FBXO45, ZFP1, ECHDC1, ZNF613, ZFAND4, ZNF518B, CDADC1, BMAL1, MRPS31P4, CEP20, NACA, PDCD10,
GNA13, DNAJA2, LIN7C, OSBPL11, UPRT, GCC1, RIOK2, THAP1, ACADM, CSNK1A1, ZNF879, RBBP5, ME1, SRP54, PRMT9, ATP7A, TTC33, MINDY3, AL022067.1, RPAP3, ZNF148, ATF2, ZNF81, NEDD1, ZBTB24,
ANKRD13C, OAT, BIRC2, CDC42, ZNF510, MAPRE1, USP3, PANX1, ZBTB44, ZFX, RPL7, WSB2, STEEP1, VCPIP1, VAMP7, PTP4A2, ACAP2, HNRNPC, CEP120, RHOT1, METTL14, ARMCX5, C3orf38, LSM14A, TMEM81,
ZFAND6, DHX32, SIKE1, DDX6, SRRD, BBS10, ABHD5, VBP1, TBC1D12, RPS3A, NRAS, RPL22, MAP3K7, TRAPPC8, ZNF624, CAPZA2, CRNKL1, YTHDF3, SRFBP1, DCAF13, ACTR3, RIC8B, ZNF256, TNPO1, NANP,
TRMT1L, SGTB, CEBPZ, RPS17, ACTR8, MARCHF7, WDCP, RAD17, RRN3, NCOA4, OSBPL8, AP4E1, ENOPH1, EAF1, F8, PSMD10, CUL3, RPS24, ZNF770, ZRANB1, THAP5, RABEP1, PPP2R3C, ZXDA, KLHL8,
HMGN4, RPF1, SPART, FAM169A, TCAIM, EML1, PSMD14, YRDC, NRBF2, ZNF304, SCYL2, PDCD2, CAP1, DDX20, NMD3, MSANTD3, CDYL, TMEM170B, ZNF28, PLEKHF2, GNL2, AMD1, CREB1, WTAP, IFT88
